Organism: Homo sapiens
Source: Harmonizome dataset GO Molecular Function Annotations 2025
Set type: molecular function
Association: gene-molecular function associations from curated gene annotations
Measurement: association by literature curation

Genes (12):
- PUSL1 (pseudouridine synthase like 1)
- RPUSD1 (RNA pseudouridine synthase domain containing 1)
- PUS7 (pseudouridine synthase 7)
- PUS3 (pseudouridine synthase 3)
- PUS7L (pseudouridine synthase 7 like)
- RPUSD4 (RNA pseudouridine synthase D4)
- TRUB1 (TruB pseudouridine synthase family member 1)
- PUS10 (pseudouridine synthase 10)
- TRUB2 (TruB pseudouridine synthase family member 2)
- PUS1 (pseudouridine synthase 1)
- DKC1 (dyskerin pseudouridine synthase 1)
- RPUSD2 (RNA pseudouridine synthase domain containing 2)

Gene list: pseudouridine synthase activity
Catalysis of the reaction: RNA uridine = RNA pseudouridine. Conversion of uridine in an RNA molecule to pseudouridine by rotation of the C1'-N-1 glycosidic bond of uridine in RNA to a C1'-C5. (Gene Ontology, GO_0009982)
Link: http://amigo.geneontology.org/amigo/term/GO:0009982
